Compounds and their targets, DGIdb
Organism: Homo sapiens
Each line gives the genes, then the name.

NT5E (TTD) -> PMID28870136-Compound-47
NT5E (TTD) -> PMID28870136-Compound-48
NT5E (TTD) -> PMID28870136-Compound-50
NT5E (TTD) -> PMID28870136-Compound-62
NT5E (TTD) -> PMID28870136-Compound-69
NT5E (TTD) -> PMID28870136-Compound-36
NT5E (TTD) -> PMID28870136-Compound-42
NT5E (TTD) -> PMID28870136-Compound-49
NT5E (TTD) -> PMID28870136-Compound-51
NT5E (TTD) -> PMID28870136-Compound-54
NT5E (TTD) -> PMID28870136-Compound-61
NT5E (TTD) -> PMID28870136-Compound-65
NT5E (antibody, inhibitor; ChEMBL, GuideToPharmacology, TTD) -> OLECLUMAB
NT5E (antibody; GuideToPharmacology) -> DALUTRAFUSP ALFA
NT5E (antibody; GuideToPharmacology, TTD) -> MUPADOLIMAB
NT5E (inhibitor; GuideToPharmacology) -> QUEMLICLUSTAT
NT5E (inhibitor; GuideToPharmacology) -> COMPOUND 15 [PMID: 32045236]
NT5E (inhibitor; GuideToPharmacology) -> COMPOUND 49 [PMID: 36529947]
NTF3 (NCI) -> VANILLOID
NTRK1 (CIViC) -> LAROTRECTINIB REGIMEN
NTRK1 (CIViC) -> TRK INHIBITOR
NTRK1 (NCI) -> CEP-2563 DIHYDROCHLORIDE
NTRK1 (NCI); HSP90AB1 (DTC); HSP90AA1 (DTC) -> RADICICOL
NTRK1 (NCI); TPM3 (NCI) -> APAZIQUONE
NTRK1 (TTD) -> N-arylmethyl-N-phenyl cyclic urea derivative 1
NTRK1 (TTD) -> PMID28270010-Compound-Figure17-2
NTRK1 (TTD) -> PMID28270010-Compound-Figure17-3
NTRK1 (TTD) -> Pyrazolo[1,5-a]pyrimidine derivative 14
NTRK1 (TTD) -> Pyrazolo[1,5-a]pyrimidine derivative 15
NTRK1 (TTD) -> Pyrazolo[1,5-a]pyrimidine derivative 17
NTRK1 (TTD) -> Pyrazolo[1,5-a]pyrimidine derivative 20
NTRK1 (TTD) -> Pyrazolo[1,5-a]pyrimidine derivative 22
NTRK1 (TTD) -> Pyrazolo[1,5-a]pyrimidine derivative 24
NTRK1 (TTD) -> Pyrrolidinyl urea derivative 6
NTRK1 (TTD) -> Pyrrolidinyl urea derivative 9
NTRK1 (TTD) -> Ureido-phenyl-substituted triazine derivative 1
NTRK1 (TTD) -> Bicyclic heteroaryl benzamide derivative 5
NTRK1 (TTD) -> Bicyclic heteroaryl benzamide derivative 9
NTRK1 (TTD) -> Five membered heterocyclic benzamide derivative 2
NTRK1 (TTD) -> Five membered heterocyclic benzamide derivative 3
